Organism: Homo sapiens
Source: ENCORI (starBase), predicted sites supported by Argonaute CLIP-seq

Targets (2387):
AADAT, AAGAB, AAK1, AASDHPPT, ABCB8, ABCC10, ABCF2, ABCF3, ABHD10, ABHD2, ABI2, ABL1, ABL2, ABLIM1, AC007192.1, AC010422.3, AC010422.8, AC026954.2, AC046185.1, AC068946.2, AC092143.1, AC093884.1, AC104452.1, AC124312.1, AC132217.2,
AC253536.7, ACAD9, ACBD5, ACOX1, ACP2, ACSL3, ACSL4, ACTR2, ACVR2A, ACVR2B, ADAM10, ADAMTS1, ADAMTS5, ADAR, ADARB1, ADAT2, ADCY1, ADD1, ADGRG6, ADGRL1, ADGRL2, ADNP2, ADRA2C, ADRB2, ADSS2,
AEBP2, AFAP1, AFF4, AGA, AGFG1, AGO1, AGO2, AGO4, AGPAT5, AGPS, AGRN, AHCY, AHNAK2, AK4, AKAP11, AKAP12, AKAP13, AKIRIN1, AKT2, AKT3, AL031708.1, AL121758.1, AL139300.1, AL358472.7, AL365205.1,
AL441992.2, ALDH1A3, ALG3, ALKBH5, ALPP, AMER1, AMMECR1, AMMECR1L, AMOT, AMOTL1, AMOTL2, AMT, ANAPC13, ANAPC5, ANGEL1, ANKFY1, ANKRD12, ANKRD13B, ANKRD13D, ANKRD17, ANKRD39, ANKRD46, ANKRD50, ANKRD52, ANKS1A,
ANLN, ANP32E, ANXA11, AP000944.5, AP1G1, AP1S1, AP1S2, AP1S3, AP2A1, AP2B1, AP3B1, AP3D1, AP3M1, AP3S2, AP5S1, APAF1, APC, API5, APLN, APLP2, APMAP, APP, ARCN1, AREL1, ARFGAP2,
ARFIP2, ARFRP1, ARHGAP1, ARHGAP12, ARHGAP18, ARHGAP19, ARHGAP32, ARHGAP35, ARHGAP5, ARHGDIA, ARHGEF12, ARHGEF9, ARIH1, ARK2N, ARL1, ARL10, ARL2, ARL5A, ARL5B, ARMCX1, ARMCX2, ARNT, ARPP19, ARRDC4, ARSB,
ASAP1, ASB1, ASB13, ASCC3, ASH1L, ASNSD1, ASPH, ASXL1, ATAD5, ATF6, ATF7, ATG14, ATG9A, ATOX1, ATP11A, ATP11C, ATP13A2, ATP13A3, ATP1B2, ATP2A2, ATP2B4, ATP5MC3, ATP6V0B, ATP6V0E2, ATP6V1B2,
ATP6V1C1, ATP6V1G1, ATP7B, ATPAF1, ATRX, ATXN1L, ATXN2, ATXN7L3, ATXN7L3B, AVL9, AXIN2, B3GAT3, B3GNT2, B4GALT1, B4GALT5, B4GALT7, BACE1, BACE2, BAG1, BAG3, BAG4, BAHD1, BAIAP2L1, BAP1, BAZ2A,
BBC3, BCAP31, BCAS1, BCL2, BCL2L1, BCL2L11, BCL2L13, BCL2L2, BCL2L2-PABPN1, BCL7A, BCL7B, BCL9, BCL9L, BDNF, BET1L, BEX3, BGN, BHLHE40, BICD1, BICDL1, BID, BIN1, BIRC5, BLCAP, BLMH,
BLOC1S5-TXNDC5, BLOC1S6, BOD1, BOLA3, BPNT2, BPTF, BRD1, BRD4, BRI3, BRMS1, BRPF3, BRWD1, BSG, BTAF1, BTBD2, BTBD3, BTBD7, BTF3, BTG2, BTLA, BTRC, BUB3, BX470111.1, BZW1, C11orf24,
C12orf76, C15orf40, C1orf21, C1orf226, C1QB, C2orf42, C2orf68, C5orf24, CA12, CA2, CA8, CAAP1, CAB39, CACNA2D1, CACUL1, CALB2, CALM1, CALM3, CALU, CAMK2A, CAMKK2, CAMSAP1, CAMSAP2, CAMTA1, CAMTA2,
CAND1, CANT1, CANX, CAP1, CAPRIN1, CAPZA2, CARD10, CARD19, CARM1, CARS1, CASK, CAST, CAV1, CAVIN1, CBFA2T3, CBFB, CBL, CBX2, CBX4, CBX5, CBX6, CC2D1B, CCDC174, CCDC28A, CCDC47,
CCDC50, CCDC6, CCDC78, CCDC80, CCDC85C, CCDC86, CCDC88C, CCND1, CCND2, CCND3, CCNE1, CCNE2, CCNF, CCNG1, CCNJ, CCNT1, CCNT2, CCNYL1, CCT7, CD151, CD164, CD274, CD2AP, CD37, CD44,
CD48, CD58, CD80, CD99L2, CDADC1, CDC14A, CDC14B, CDC23, CDC25A, CDC25B, CDC27, CDC37, CDC37L1, CDC42BPB, CDC42EP2, CDC42SE2, CDCA4, CDCA5, CDCA7L, CDH1, CDIPT, CDK12, CDK17, CDK19, CDK5R1,
CDK6, CDKN1A, CDKN2A, CDKN2AIP, CDON, CDR2, CDS1, CDS2, CDV3, CELF1, CENPB, CEP170, CEP170B, CEP20, CEP350, CEP43, CEP55, CEP85, CERK, CERS6, CFAP45, CGGBP1, CGN, CHAC1, CHD2,
CHD6, CHD9, CHEK1, CHIC1, CHID1, CHM, CHMP3, CHORDC1, CHP1, CHPF, CHPT1, CHRM3, CHRNE, CHST14, CHST3, CHUK, CIPC, CIRBP, CISD2, CKAP4, CKAP5, CKB, CLASP1, CLCN3, CLCN5,
CLCN7, CLDN1, CLDN12, CLDN4, CLDN5, CLDN6, CLINT1, CLIP4, CLN8, CLOCK, CLSTN1, CLTB, CLU, CLUH, CMC4, CMIP, CMPK1, CMTM4, CMTR1, CNNM2, CNNM3, CNOT11, CNOT6, CNOT6L, CNOT7,
CNPPD1, CNTNAP1, COG3, COL12A1, COL1A1, COL4A1, COL6A2, COL8A1, COMMD9, COP1, COPA, COPS7A, COPS7B, COQ6, COQ9, COX10, COXFA4, CPD, CPEB2, CPEB3, CPNE1, CPSF6, CPSF7, CRACR2B, CRAMP1,
CREB1, CREBL2, CREBRF, CREBZF, CRIM1, CRK, CRKL, CRTC3, CRYBG1, CSDE1, CSNK1A1, CSNK1G2, CSNK2A1, CSTB, CSTPP1, CTBP2, CTC1, CTDSP1, CTDSP2, CTDSPL, CTH, CTNNA1, CTNNBIP1, CTSB, CTSF,
CTTN, CTTNBP2, CUL2, CUL3, CYB561, CYB561A3, CYBC1, CYBRD1, CYFIP2, CYP1B1, CYP26B1, CYP27C1, CYP2S1, CYP3A5, CYREN, DACT2, DAG1, DAGLA, DAPK3, DBI, DCAF10, DCAF7, DCAF8, DCAKD, DCBLD1,
DCP1A, DCP2, DCTN4, DCTN5, DCUN1D1, DCUN1D4, DDHD2, DDIT4, DDT, DDX17, DDX21, DDX28, DDX3X, DDX3Y, DDX52, DDX54, DDX6, DEDD, DENND11, DENND4A, DENND4B, DENR, DEPDC1B, DESI1, DGCR2,
DGKD, DGKE, DHCR24, DHDDS, DHTKD1, DHX33, DIAPH1, DICER1, DIPK2A, DIRAS1, DIXDC1, DKC1, DKK3, DLC1, DLD, DLG1, DLG3, DLL1, DLST, DMTF1, DMTN, DNAJA2, DNAJB4, DNAJC16, DNAJC24,
DNAJC5, DNAJC9, DNM1L, DOCK5, DOLPP1, DOT1L, DPY19L4, DPYSL3, DRAM1, DSEL, DTD2, DTX2, DUS1L, DUS4L-BCAP29, DUSP2, DUSP3, DUSP6, DVL1, DVL2, DVL3, DYNC1LI2, DYNLL2, DYNLT3, DYRK1A, DYRK1B,
DYRK2, DZIP1, E2F3, E2F7, ECHDC1, ECHDC3, EDA, EDARADD, EDC3, EEFSEC, EEIG1, EEIG2, EFCAB14, EFNA3, EFNB1, EFNB2, EFR3A, EFTUD2, EGLN2, EGLN3, EIF1AD, EIF1AX, EIF2S3, EIF3A, EIF4B,
EIF4E, EIF4EBP2, EIF4G1, EIF4H, EIF5B, EIF6, ELF4, ELL2, ELMO2, ELMOD1, ELOVL1, ELOVL5, ELOVL7, EMC4, EMC6, EMILIN3, EN2, ENAH, ENC1, ENG, ENO2, ENPP4, ENSA, ENTPD6, ENTPD7,
ENTR1, ENTREP3, EPB41L1, EPB41L4B, EPB41L5, EPHA7, EPM2AIP1, ERAP1, ERC1, ERF, ERG28, ERGIC1, ERI1, ERLIN2, ERMP1, ERRFI1, ESPL1, ESR1, ESRP1, ESRRG, ESYT1, ETNK1, ETS1, ETV1, EVI5,
EVL, EXOC1, EXOC2, EXOC4, EXOC7, EXT1, EXT2, EXTL3, EZH1, EZR, F8A1, FADD, FADS1, FADS2, FAF2, FAM107A, FAM107B, FAM110C, FAM133B, FAM135A, FAM168A, FAM168B, FAM171A1, FAM199X, FAM219A,
FAM222B, FAM234A, FAM50A, FAM78A, FAM81A, FAM89A, FAM89B, FAM91A1, FARSA, FASN, FAT3, FAT4, FAXC, FBLN1, FBXL18, FBXO21, FBXO22, FBXO3, FBXO33, FBXW11, FBXW7, FCF1, FDFT1, FECH, FEM1C,
FERMT1, FERMT2, FGF2, FGFR1, FGFR3, FGFR4, FHDC1, FHIP1A, FHIP2A, FHIP2B, FHL1, FHL2, FICD, FIGNL2, FKBP10, FKBP1A, FKBP5, FKBP9, FLCN, FLNA, FLOT2, FMNL3, FN3KRP, FNBP1L, FNDC3A,
FNDC3B, FNIP1, FNIP2, FNTA, FOSL2, FOXD2, FOXF1, FOXK1, FOXK2, FOXO1, FOXO3, FOXP2, FOXP4, FRMD6, FRS2, FRY, FRYL, FSD1, FSTL1, FSTL4, FUBP1, FURIN, FUT1, FXR1, FYCO1,
FYN, FZD4, FZD6, G2E3, G3BP1, G3BP2, G6PD, GAA, GABARAPL1, GABRA1, GAK, GALC, GALNT1, GALNT7, GAN, GANAB, GAPVD1, GAREM1, GATA2, GATA4, GBA2, GBF1, GCC1, GCC2, GCHFR,
GCLC, GDA, GDI2, GET4, GFAP, GFPT1, GGA2, GGA3, GGPS1, GID4, GID8, GIGYF1, GIT1, GLCE, GLIPR1, GLS, GLT1D1, GLTP, GLUD1, GMEB2, GNA12, GNAL, GNAQ, GNAS, GNG12,
GNG7, GNL3L, GNS, GOLGA1, GOLGA2, GOLGA3, GOLGA4, GOLGA7, GOLIM4, GOLT1B, GORASP1, GORASP2, GOSR1, GOT2, GPAM, GPAT4, GPATCH8, GPBP1L1, GPC3, GPM6B, GPR107, GPR180, GPR63, GPX1, GRAMD2A,
GRAMD2B, GRAMD4, GRB10, GRB2, GRIN1, GRK2, GRK3, GRK6, GSE1, GSK3B, GSTCD, GTF2H1, GTF3C3, GTF3C4, GTF3C5, GTPBP1, GYS1, H2AZ2, H2BC21, HACD3, HADH, HAGHL, HAPSTR1, HAS2, HAS3,
HAUS3, HBP1, HDAC7, HDGF, HECTD1, HECTD4, HEG1, HELLS, HELZ, HEY1, HGSNAT, HIC1, HIC2, HIPK2, HIPK3, HIRA, HIVEP2, HK2, HLA-DQA1, HMBOX1, HMBS, HMCES, HMGA1, HMGA2, HMGB3,
HNRNPA0, HNRNPA1, HNRNPDL, HOXA10, HOXA3, HOXC13, HOXC8, HOXD1, HPS3, HRK, HS6ST1, HS6ST2, HSPA4L, HSPA8, HSPB7, HSPG2, HTRA1, HYCC2, IARS1, ICMT, ID3, IER2, IFFO2, IFNLR1, IFT122,
IFT46, IGF1R, IGF2, IGF2BP3, IGF2R, IGSF3, IHH, IKBKB, IKZF2, IL10RB, IL17RD, IL18BP, IL1R1, IL2RB, IL6R, ILF3, ILRUN, INCENP, ING5, INSR, INTS14, IP6K1, IPO7, IPO8, IPO9,
IPPK, IQCJ-SCHIP1, IQGAP1, IRAK1, IRAK2, IRF2BP1, IRF2BP2, IRF2BPL, IRF4, IRS1, IRS2, IRX3, ISCA2, ISLR, IST1, ITGA2, ITGB5, ITGB8, ITPRIPL2, IVD, IVNS1ABP, JADE1, JADE2, JAGN1, JAM3,
JARID2, JCAD, JOSD1, JPH1, JPT2, JUP, KANK1, KATNAL1, KATNB1, KCMF1, KCNC4, KCNH2, KCNJ11, KCNK1, KCNK5, KCNN4, KCNT2, KCTD12, KCTD2, KCTD20, KCTD3, KCTD5, KCTD8, KDELR2, KDM6A,
KDM7A, KDSR, KIAA0232, KIAA0319L, KIAA1143, KIAA1671, KIF1A, KIF1B, KIF1C, KIF21A, KIF23, KIF2A, KIF3B, KIF5A, KIF5B, KITLG, KLC1, KLC2, KLF7, KLHDC10, KLHDC3, KLHL15, KLHL21, KLHL26, KLHL28,
KMT2C, KMT2D, KMT5A, KPNA1, KPNA3, KPNA5, KPNA6, KPNB1, KRAS, L1CAM, LAMC1, LAMP1, LAMP2, LAMP3, LAMTOR3, LAMTOR4, LANCL1, LAPTM5, LARGE2, LARP1, LARP1B, LATS1, LATS2, LCOR, LDOC1,
LFNG, LIMD1, LIMS1, LIN28B, LIPG, LIPH, LITAF, LLGL2, LMAN1, LMAN2L, LMBR1, LMNA, LMOD1, LMTK2, LOXL2, LPIN2, LRATD2, LRCH3, LRCH4, LRIF1, LRIG1, LRIG2, LRPAP1, LRPPRC, LRRC1,
LRRC14, LRRC3, LRRC32, LRRC47, LRRC57, LRRC58, LRRC61, LRRFIP2, LRRTM2, LRSAM1, LSM11, LSM14B, LSM4, LSM7, LSS, LTAP1, LTBP1, LURAP1L, LUZP1, LY6E, LY9, LYPLA2, M6PR, MACC1, MACF1,
MADD, MAFG, MAFK, MAGI1, MAMDC2, MAML1, MAMSTR, MAN2A2, MAN2B1, MANBAL, MAP1A, MAP1B, MAP2K1, MAP2K2, MAP2K3, MAP2K7, MAP3K2, MAP3K21, MAP3K7, MAP4, MAP7, MAPK1, MAPK11, MAPK14, MAPK3,
MAPK8, MAPK8IP2, MAPKAPK3, MAPKAPK5, MAPRE1, MAPRE2, MATCAP2, MAU2, MBD6, MBNL2, MBP, MCC, MCFD2, MCM2, MCRIP2, MCU, MECOM, MECP2, MED1, MED11, MED13, MED15, MED21, MED22, MED26,
MEF2D, MEPCE, METTL16, MEX3C, MFAP3, MGAT4A, MGRN1, MIA-RAB4B, MIB1, MICALL1, MICU1, MIDEAS, MIDN, MIER2, MIER3, MIGA1, MINK1, MKNK1, MKX, MLEC, MLLT1, MLLT6, MLPH, MLXIP, MME,
MMP16, MMP3, MMS19, MN1, MNMIP1, MNT, MOB3A, MOB3B, MOB4, MON1B, MON2, MORF4L1, MOV10, MPC1, MPP2, MPP7, MPRIP, MPZL1, MPZL3, MRGBP, MRPL11, MRPL14, MRPL19, MRPL37, MRPL4,
MRPL50, MRPS16, MRPS18A, MRPS2, MRPS23, MRTFB, MSL1, MSN, MTAP, MTARC1, MTCL1, MTFR1L, MTMR3, MTMR4, MTMR9, MTOR, MTPAP, MTPN, MTSS2, MTURN, MXD3, MYADM, MYB, MYBL1, MYEF2,
MYH10, MYL6, MYLK, MYO1C, MYO5A, MYT1L, N4BP1, NAA15, NAA25, NAA30, NAA40, NAA60, NABP1, NACC1, NACC2, NADK, NAE1, NAP1L4, NAPG, NARF, NARS1, NAT10, NAV1, NBAS, NBN,
NBR1, NCAM1, NCAPG, NCKIPSD, NCOA4, NCOR2, NCS1, NDRG4, NDST1, NDUFA10, NECAP1, NECTIN1, NECTIN2, NEDD4L, NEMP1, NEO1, NEURL1B, NEURL4, NEUROD1, NF1, NF2, NFAT5, NFATC3, NFE2L1, NFIB,
NFIC, NFIX, NFKB1, NFS1, NFYC, NHERF2, NHLRC3, NID1, NIN, NIPA1, NISCH, NKAP, NKX3-1, NLRX1, NMD3, NMNAT2, NMT1, NOB1, NOC2L, NOL12, NOL4L, NOTCH2, NPEPPS, NPLOC4, NPM1,
NPRL3, NPTN, NR2C2, NR2F6, NR4A1, NRBP1, NRBP2, NRN1, NRP2, NRXN3, NSD1, NSD2, NSMCE3, NT5C2, NTN1, NTRK2, NTRK3, NUAK1, NUAK2, NUCKS1, NUDCD3, NUFIP2, NUP133, NUP160, NUP188,
NUP210, NUP50, NUP58, NUP98, NUTF2, NXPH1, NYNRIN, OAF, OAS3, OGFR, OGT, OLR1, OMG, ONECUT2, ORAI2, ORMDL3, OSBPL3, OSBPL7, OSTM1, OTUB1, OTUD4, OTX1, OXSR1, PABIR1, PABPN1,
PAFAH1B1, PAFAH1B2, PAFAH2, PAG1, PAGR1, PAICS, PAK2, PALD1, PALM2AKAP2, PALS1, PAM, PAN3, PANK1, PANK2, PANX1, PANX2, PAPOLG, PAPPA, PAQR3, PAQR4, PARD6B, PARD6G, PAWR, PAXIP1, PBDC1,
PC, PCDH1, PCDHA1, PCDHA10, PCDHA11, PCDHA12, PCDHA13, PCDHA2, PCDHA3, PCDHA4, PCDHA5, PCDHA6, PCDHA7, PCDHA8, PCDHA9, PCDHAC1, PCDHAC2, PCF11, PCGF5, PCID2, PCMT1, PCNP, PCSK6, PCTP, PCYT1A,
PDAP1, PDCD11, PDCD4, PDCL, PDE3B, PDE4A, PDE4D, PDGFA, PDIA6, PDIK1L, PDK1, PDK2, PDK4, PDLIM5, PDP1, PDPK1, PDPR, PDRG1, PDXDC1, PDZD8, PEAK1, PECAM1, PEDS1-UBE2V1, PEG10, PER1,
PERP, PEX10, PEX12, PEX13, PEX19, PEX26, PFKFB3, PFKFB4, PFKL, PGAP3, PGAP6, PGD, PHACTR1, PHACTR2, PHAF1, PHB1, PHC3, PHF10, PHF19, PHF20, PHF3, PHIP, PHKA1, PHLDA3, PHLPP2,
PI4K2B, PI4KB, PIAS2, PIEZO1, PIGB, PIGG, PIGQ, PIGS, PIK3C2A, PIK3C2B, PIK3CB, PIK3R1, PIK3R2, PIKFYVE, PIM1, PIM2, PIM3, PIP4K2C, PIP4P1, PIP5K1A, PIP5K1C, PISD, PITPNA, PKDCC, PKN2,
PLA2G15, PLAG1, PLAGL1, PLBD2, PLD1, PLEC, PLEKHA1, PLEKHA3, PLEKHA5, PLEKHB2, PLEKHG3, PLEKHG4, PLEKHH1, PLPP1, PLPP2, PLPP3, PLPP6, PLPPR2, PLRG1, PLSCR4, PLXNA1, PLXNA2, PLXNB2, PLXNC1, PLXND1,
PMP22, PNISR, PNP, PNPLA6, PNPO, PNRC2, PODXL, POF1B, POLD3, POLDIP3, POLQ, POLR1A, POLR1D, POLR1F, POLR2G, POLR3D, POLR3F, POM121, POM121C, PON2, POU2F1, POU3F2, PPARA, PPARGC1B, PPFIA3,
PPIF, PPIH, PPIL1, PPIL2, PPIL4, PPM1A, PPM1D, PPM1E, PPM1F, PPM1H, PPP1CA, PPP1R12A, PPP1R12B, PPP1R12C, PPP1R16B, PPP1R2, PPP1R3B, PPP1R9B, PPP2R1A, PPP2R1B, PPP2R5C, PPP3CB, PPP3R1, PPP6C, PPRC1,
PPT1, PPTC7, PRDM4, PRELID3B, PRKAA1, PRKAA2, PRKAB2, PRKACA, PRKAG2, PRKAR1A, PRKAR2A, PRKCD, PRKCI, PRLR, PRMT2IP, PROX1, PRPS2, PRR11, PRR13, PRRC2C, PRSS22, PRTG, PRUNE1, PSAP, PSAT1,
PSKH1, PSMB5, PSMD7, PSME3, PTBP1, PTBP3, PTCD3, PTCH1, PTDSS1, PTGFRN, PTGR3, PTK2B, PTK7, PTPA, PTPN1, PTPN12, PTPN3, PTPN4, PTPRD, PTPRF, PTPRJ, PURA, PVR, PWWP2B, PXDN,
PXN, PYCR2, PYGO2, QKI, QPRT, QSER1, QSOX1, QSOX2, QTRT2, RAB10, RAB11FIP1, RAB11FIP2, RAB11FIP3, RAB11FIP5, RAB12, RAB1A, RAB1B, RAB23, RAB3B, RAB40B, RAB40C, RAB4B, RAB4B-EGLN2, RAB6B, RAB8A,
RAB8B, RAB9A, RABGAP1, RACGAP1, RAD18, RAD23A, RAD23B, RAD9A, RAF1, RAI1, RAI14, RALGAPB, RANBP10, RANBP3, RANGAP1, RAP2C, RAPGEF1, RAPGEF2, RAPGEFL1, RAPH1, RARB, RARG, RARS1, RASGEF1B, RASSF5,
RASSF8, RBBP6, RBFOX2, RBL1, RBM12, RBM15, RBM20, RBM23, RBM25, RBM33, RBM7, RBMS1, RBMXL1, RBPJ, RBSN, RCE1, RCOR1, RECK, REEP1, REEP3, RELN, RELT, RET, RETREG2, REV3L,
RFK, RFWD3, RGL1, RGMA, RGMB, RGP1, RGS3, RGS5, RHBDL1, RHEB, RHOBTB2, RHOF, RHOG, RHOT2, RHPN1, RHPN2, RIC1, RICTOR, RIF1, RIMKLB, RIMOC1, RLIM, RMP64, RNF10, RNF111,
RNF114, RNF125, RNF138, RNF144B, RNF149, RNF152, RNF166, RNF213, RNF216, RNF217, RNF24, RNF38, RNF41, RNF43, RNF44, RNMT, RNPS1, ROBO2, RPL14, RPL23, RPL28, RPLP0, RPP25, RPRD1B, RPS6KA3,
RPS6KB1, RPTOR, RPUSD1, RRAGA, RRAGC, RRAGD, RRAS2, RREB1, RRP1B, RSBN1, RSF1, RTCB, RTF1, RTF2, RTL10, RTL8A, RTL8C, RTN4, RUBCNL, RUFY1, RUNX1T1, RUSF1, RYBP, SACM1L, SALL1,
SAMD10, SAMD8, SARM1, SAT1, SAV1, SBF1, SBNO1, SBNO2, SCAF8, SCAMP1, SCAMP4, SCAMP5, SCARB1, SCD, SCHIP1, SCN2B, SCOC, SCRN1, SDC4, SDHAF2, SEC14L1, SEC16A, SEC22C, SEC24A, SEC31B,
SEC61A1, SECISBP2L, SEH1L, SEL1L, SELENOI, SELENON, SELENOS, SEMA3B, SEMA6B, SEMA6D, SEMA7A, SENP2, SENP5, SEPTIN2, SEPTIN3, SERF2, SERP1, SESN1, SESN2, SESTD1, SETD1B, SETD3, SETD5, SETD7, SF3A1,
SF3A2, SF3A3, SF3B3, SFT2D3, SFXN1, SFXN2, SGCA, SGK1, SH2B3, SH2D3C, SH3BGRL2, SH3BP4, SH3BP5L, SH3PXD2A, SH3PXD2B, SHC2, SHC3, SHISA5, SHMT1, SHOC2, SHPRH, SHROOM3, SIAH1, SIDT1, SIK1,
SIK2, SINHCAF, SIPA1L2, SIRPA, SIX4, SKI, SLAMF7, SLC10A7, SLC11A2, SLC12A2, SLC12A5, SLC15A4, SLC19A2, SLC1A2, SLC1A5, SLC20A2, SLC22A15, SLC22A17, SLC22A23, SLC25A22, SLC25A23, SLC25A37, SLC25A38, SLC25A39, SLC29A2,
SLC2A3, SLC2A4, SLC2A8, SLC30A10, SLC30A4, SLC30A7, SLC31A2, SLC35A4, SLC35B2, SLC35E1, SLC35G1, SLC38A1, SLC38A12, SLC38A4, SLC38A9, SLC39A1, SLC39A10, SLC39A14, SLC39A9, SLC41A3, SLC44A1, SLC44A2, SLC45A3, SLC46A1, SLC46A3,
SLC4A7, SLC5A3, SLC5A6, SLC68A1, SLC6A15, SLC6A8, SLC6A9, SLC7A1, SLC7A2, SLC7A5, SLC7A6, SLC9A1, SLC9A6, SLC9A8, SLF2, SLIT2, SMAD2, SMAD3, SMAD5, SMAD7, SMAP1, SMARCA1, SMARCD2, SMG5, SMIM13,
SMPD1, SMURF1, SMURF2, SMYD4, SMYD5, SNAP23, SNAP47, SNCG, SNN, SNRK, SNRPA1, SNRPC, SNRPN, SNTB2, SNURF, SNX1, SNX11, SNX16, SNX9, SOCS5, SOCS6, SOD2, SON, SORBS2, SORT1,
SOS2, SOWAHC, SOX13, SOX5, SOX6, SP1, SPARC, SPATA2, SPECC1L, SPEN, SPINT2, SPOUT1, SPPL2B, SPRED1, SPRY4, SPRYD3, SPTAN1, SPTBN1, SPTBN2, SPTLC1, SPTY2D1, SQSTM1, SREBF2, SREK1, SRP68,
SRP72, SRPK1, SRPRA, SRPRB, SRPX, SRRM4, SRSF1, SRSF11, SRSF2, SRSF5, SRSF9, SRXN1, SSH1, SSH2, SSR1, SSRP1, SSU72, ST3GAL4, ST6GAL1, STAM2, STARD13, STARD4, STARD7, STAT3, STAT5A,
STAT5B, STEAP3, STIP1, STK10, STK17A, STK33, STK35, STK38, STK38L, STK40, STMN2, STRADA, STRN4, STX16, STX1A, STX3, STX4, STX5, STX6, STXBP1, STXBP3, STYX, SUCO, SULT4A1, SUMO3,
SUN1, SUPT16H, SURF4, SUSD6, SUZ12, SVEP1, SVIL, SVIP, SYDE1, SYDE2, SYNJ1, SYNPO, SYNRG, SYPL1, SYS1, TAB3, TACC1, TACO1, TADA2B, TAF7, TANC2, TAOK1, TAOK2, TARBP2, TATDN2,
TBC1D10B, TBC1D13, TBC1D14, TBC1D16, TBC1D20, TBC1D24, TBC1D2B, TBC1D8, TBCC, TBCEL, TBK1, TBL1X, TBL1XR1, TBP, TBPL1, TBX2, TCAIM, TCAP, TCF3, TCF4, TCP1, TEAD1, TECPR2, TELO2, TENM2,
TEPSIN, TERF2IP, TES, TET3, TFAP2A, TFAP2C, TFAP4, TFCP2, TFG, TFPI2, TFRC, TGFBR3, TGFBRAP1, TGIF2, TGOLN2, THAP6, THBS1, THEM6, THEMIS2, THRB, THUMPD1, THY1, TICRR, TIGAR, TIMM10B,
TIMP2, TK2, TLE4, TLK1, TLL1, TLN1, TM4SF1, TM7SF2, TMBIM1, TMBIM6, TMCC1, TMED10, TMED8, TMED9, TMEM100, TMEM101, TMEM109, TMEM121B, TMEM123, TMEM127, TMEM130, TMEM135, TMEM138, TMEM144, TMEM154,
TMEM161A, TMEM161B, TMEM167B, TMEM178B, TMEM181, TMEM183A, TMEM184A, TMEM184B, TMEM229B, TMEM245, TMEM250, TMEM255A, TMEM258, TMEM259, TMEM268, TMEM33, TMEM43, TMEM70, TMEM87A, TMEM87B, TMPPE, TMTC4, TNFAIP1, TNFAIP3, TNFRSF10B,
TNFRSF1A, TNFSF9, TNIP2, TNPO1, TNRC6A, TNRC6B, TNS1, TOB2, TOE1, TOLLIP, TOM1L2, TOMM20, TOMM34, TOMM6, TOP3A, TOR3A, TOR4A, TP53BP2, TP53INP2, TPM1, TPM2, TPM3, TPPP3, TPRG1L, TRAF4,
TRAK1, TRAM1, TRAM2, TRAPPC10, TRIB1, TRIM11, TRIM16, TRIM35, TRIM37, TRIM44, TRIP10, TRIP11, TRMT61A, TRMU, TRPC4AP, TSC1, TSC22D1, TSC22D2, TSC22D3, TSEN15, TSPAN14, TSPAN17, TSPAN3, TSPAN5, TSPYL2,
TSPYL4, TSPYL5, TSR3, TTC23, TTC38, TTL, TTPAL, TUBA1A, TUBB3, TUBB6, TUFT1, TULP3, TVP23B, TXLNA, TXLNG, TXN2, TXNDC5, TXNIP, TYRO3, UAP1L1, UBA6, UBAC1, UBAP1, UBE2A, UBE2B,
UBE2D3, UBE2E1, UBE2H, UBE2I, UBE2K, UBE2O, UBE2Q1, UBE2Q2, UBE2R2, UBE2V1, UBE2Z, UBE3B, UBE3C, UBE4A, UBE4B, UBFD1, UBL4A, UBN1, UBN2, UBR3, UFC1, UFL1, UGT8, UHMK1, UNC119B,
UNG, UNKL, UPF1, UQCR11, URGCP, UROS, USP12, USP13, USP14, USP15, USP22, USP25, USP3, USP31, USP36, USP42, USP53, USP6NL, USP7, USP9X, UTP25, UTRN, VAMP1, VAMP8, VANGL1,
VANGL2, VAPB, VASP, VAT1, VCL, VDAC1, VEGFA, VEGFB, VMA21, VMP1, VPS25, VPS26C, VPS33B, VPS36, VPS37B, VPS37C, VPS4A, VPS51, VSIG10, VTA1, VTCN1, VTI1A, VTI1B, WAPL, WARS2,
WASF2, WASHC4, WBP11, WBP1L, WBP2, WDCP, WDR20, WDR33, WDR37, WDR4, WDR43, WDR47, WDR82, WDR83OS, WDR91, WDTC1, WEE1, WIPF1, WIPI2, WNK3, WNT3A, WNT5B, WSB1, WWP1, WWP2,
XIRP2, XPC, XPO5, XPO6, XPO7, XPR1, XRCC2, XRCC5, XRN1, YAP1, YIF1B, YOD1, YRDC, YTHDC1, YTHDF1, YWHAE, YWHAH, YWHAQ, Z83844.1, ZBED6, ZBTB10, ZBTB11, ZBTB33, ZBTB34, ZBTB39,
ZBTB40, ZBTB43, ZBTB44, ZBTB46, ZBTB47, ZBTB5, ZBTB7B, ZC3H11A, ZC3H12C, ZC3HAV1L, ZCCHC2, ZCCHC24, ZCCHC3, ZCCHC4, ZDHHC16, ZDHHC17, ZDHHC18, ZDHHC22, ZDHHC23, ZDHHC24, ZDHHC9, ZER1, ZFAND3, ZFAND5, ZFAND6,
ZFHX2, ZFHX3, ZFHX4, ZFP1, ZFP28, ZFYVE1, ZFYVE26, ZHX1, ZIC5, ZKSCAN2, ZKSCAN8, ZMAT3, ZMIZ1, ZMYM2, ZMYND11, ZMYND8, ZNF106, ZNF134, ZNF142, ZNF148, ZNF202, ZNF212, ZNF217, ZNF264, ZNF267,
ZNF280D, ZNF282, ZNF286A, ZNF326, ZNF33B, ZNF346, ZNF362, ZNF367, ZNF436, ZNF445, ZNF462, ZNF501, ZNF503, ZNF512B, ZNF518A, ZNF532, ZNF554, ZNF592, ZNF609, ZNF618, ZNF622, ZNF623, ZNF627, ZNF664, ZNF701,
ZNF704, ZNF740, ZNF91, ZNHIT6, ZNRF2, ZNRF3, ZRANB1, ZSCAN22, ZSCAN25, ZSCAN9, ZYG11B, ZYX

microRNA: hsa-miR-503-5p
